Organism: Drosophila melanogaster
Source: TFLink, small- and large-scale evidence

Targets (120):
- Alg9 (ALG9, alpha-1,2-mannosyltransferase)
- asl (asterless)
- Axs (Abnormal X segregation)
- Axs-RB
- beat-Ia (beaten path Ia)
- beat-Ia-RA
- beta-PheRS (Phenylalanyl-tRNA synthetase, beta-subunit)
- bi (bifid)
- bip2-RA
- BORCS5 (BLOC-1 related complex subunit 5)
- brk (brinker)
- cana (CENP-ana)
- CG10343 (uncharacterized protein)
- CG10376 (uncharacterized protein)
- CG11859-RA
- CG13087-RA
- CG13707 (uncharacterized protein)
- CG13784 (uncharacterized protein)
- CG14464 (uncharacterized protein)
- CG14990 (uncharacterized protein)
- CG14990-RA
- CG15739 (uncharacterized protein)
- CG17145 (uncharacterized protein)
- CG17337-RA
- CG17838-RE
- CG17838-RF
- CG17883 (uncharacterized protein)
- CG3045 (uncharacterized protein)
- CG31998 (uncharacterized protein)
- CG31998-RA
- CG32756 (uncharacterized protein)
- CG32955
- CG33941 (uncharacterized protein)
- CG3651 (uncharacterized protein)
- CG40045 (uncharacterized protein)
- CG40045-RA
- CG41378 (uncharacterized protein)
- CG41378-RA
- CG41623-RA
- CG45085 (uncharacterized protein)
- CG6933 (uncharacterized protein)
- CG6983 (uncharacterized protein)
- CG8026 (uncharacterized protein)
- ci (cubitus interruptus)
- CkIalpha (Casein kinase Ialpha)
- cmet (CENP-meta)
- Cndp2 (Cytosolic non-specific dipeptidase 2)
- Crk (Crk oncogene)
- cta (concertina)
- CycD (Cyclin D)
- Dbp80 (Dead box protein 80)
- disco-r (disco-related)
- eEF1alpha1 (eukaryotic translation elongation factor 1 alpha 1)
- eIF4B (eukaryotic translation initiation factor 4B)
- ERp60 (Endoplasmic reticulum p60)
- Fatp3 (Fatty acid transport protein 3)
- Fbxo42 (F-box protein 42)
- Fis1 (Fission, mitochondrial 1)
- fs(1)h (female sterile (1) homeotic)
- GlnRS (Glutaminyl-tRNA synthetase)
- Gug (Grunge)
- gw (gawky)
- Hsp60A (Heat shock protein 60A)
- Imp (IGF-II mRNA-binding protein)
- inaE (inactivation no afterpotential E)
- Indy (I'm not dead yet)
- InR (Insulin-like receptor)
- IntS3 (Integrator 3)
- kibra (kibra)
- L (Lobe)
- l(3)80Fg (lethal (3) 80Fg)
- l(3)80Fj (lethal (3) 80Fj)
- Lectin-galC1 (Galactose-specific C-type lectin)
- lt (light)
- mbc (myoblast city)
- mbc-RA
- MED21 (Mediator complex subunit 21)
- mei-41 (meiotic 41)
- Men-b (Malic enzyme b)
- mthl1 (methuselah-like 1)
- mthl3 (methuselah-like 3)
- mys (myospheroid)
- nub (nubbin)
- Nubpl (NUBP iron-sulfur cluster assembly factor, mitochondrial)
- Nup98-96 (Nucleoporin 98-96kD)
- Pax (Paxillin)
- Pax-RF
- Pde8 (Phosphodiesterase 8)
- pho (pleiohomeotic)
- pie (pineapple eye)
- PlexA (Plexin A)
- plexA-RB
- PlexB (Plexin B)
- PolQ (DNA polymerase theta)
- Polr2I (RNA polymerase II subunit I)
- Prosbeta1 (Proteasome beta1 subunit)
- RIOK2 (RIO kinase 2)
- Rnf11 (Ring finger protein 11)
- RpL15 (Ribosomal protein L15)
- RpL38 (Ribosomal protein L38)
- RpS19a (Ribosomal protein S19a)
- RpS3A (Ribosomal protein S3A)
- Rrp42 (Rrp42)
- sl (small wing)
- SNRPG (Small nuclear ribonucleoprotein G)
- sordd1 (suppression of retinal degeneration disease 1 upon overexpression 1)
- SP1173 (SP1173)
- Sur-8 (Sur-8)
- Syp (Syncrip)
- Taf3 (TBP-associated factor 3)
- TH1 (TH1)
- toc (toucan)
- toc-RF
- Trf2 (TATA box binding protein-related factor 2)
- UQCR-11 (Ubiquinol-cytochrome c reductase 11 kDa subunit)
- Vsx2 (Visual system homeobox 2)
- Wdfy2 (WD repeat and FYVE domain containing 2)
- wg (wingless)
- Yeti (yeti)
- Zip102B (Zinc/iron regulated transporter-related protein 102B)

Transcription factor: N (Notch)
